acrodermatitis enteropathica
Homo sapiens, Rat Genome Database disease ontology annotations

A metal metabolism disorder characterized by dermatitis around bodily openings and the tips of fingers and toes, alopecia and diarrhea and has material basis in mutation in the SLC39A4 gene that encodes a zinc uptake protein and results in zinc deficiency.

Identifier: DOID:0050605
Synonyms: Acrodermatitis enteropathica zinc deficiency type; AEZ
Parent terms: is a acrodermatitis; is a metal metabolism disorder; is a Zinc Deficiency
Evidence codes: EXP inferred from experiment; IAGP association of genotype and phenotype; ISS sequence or structural similarity

Genes annotated directly (1):
- SLC39A4 (solute carrier family 39 member 4): EXP from CTD PMID:12068297; IAGP from ClinVar; IAGP from OMIM; 12 more
